Organism: Mus musculus
Source: Enrichr library Azimuth 2023
Set type: marker genes of a cell type
Resource: https://azimuth.hubmapconsortium.org/

Genes (9):
9330158H04Rik, Atp13a5, Cald1, Ebf1, Egfem1, Ptprk, Pvalb, Sorcs3, Vtn

Gene list: Mouse Motor Cortex-cluster-Pvalb+ Egfem1+ GABAergic Neuron
